Gene list: Golgi stack
Species: Homo sapiens
Database: Enrichr library Jensen COMPARTMENTS
Set type: proteins located in a subcellular compartment
Resource: http://compartments.jensenlab.org/

Genes (118):
- AKAP9 (A-kinase anchoring protein 9)
- AP4M1 (adaptor related protein complex 4 subunit mu 1)
- APH1A (aph-1A gamma-secretase subunit)
- ARAP1 (ArfGAP with RhoGAP domain, ankyrin repeat and PH domain 1)
- ARSL (arylsulfatase L)
- ASAP2 (ArfGAP with SH3 domain, ankyrin repeat and PH domain 2)
- ATL1 (atlastin GTPase 1)
- B3GALT6 (beta-1,3-galactosyltransferase 6)
- B4GALNT3 (beta-1,4-N-acetyl-galactosaminyltransferase 3)
- B4GALNT4 (beta-1,4-N-acetyl-galactosaminyltransferase 4)
- B4GALT1 (beta-1,4-galactosyltransferase 1)
- B4GALT2 (beta-1,4-galactosyltransferase 2)
- B4GALT3 (beta-1,4-galactosyltransferase 3)
- B4GALT4 (beta-1,4-galactosyltransferase 4)
- B4GALT5 (beta-1,4-galactosyltransferase 5)
- B4GALT6 (beta-1,4-galactosyltransferase 6)
- B4GALT7 (beta-1,4-galactosyltransferase 7)
- BCAP31 (B cell receptor associated protein 31)
- BET1 (Bet1 golgi vesicular membrane trafficking protein)
- CANT1 (calcium activated nucleotidase 1)
- CHPF (chondroitin polymerizing factor)
- CHPF2 (chondroitin polymerizing factor 2)
- CHSY1 (chondroitin sulfate synthase 1)
- CHSY3 (chondroitin sulfate synthase 3)
- CIT (citron rho-interacting serine/threonine kinase)
- CLIP3 (CAP-Gly domain containing linker protein 3)
- CLN3 (CLN3 lysosomal/endosomal transmembrane protein, battenin)
- COG2 (component of oligomeric golgi complex 2)
- COG3 (component of oligomeric golgi complex 3)
- CSGALNACT1 (chondroitin sulfate N-acetylgalactosaminyltransferase 1)
- CSGALNACT2 (chondroitin sulfate N-acetylgalactosaminyltransferase 2)
- DNMBP (dynamin binding protein)
- FUT1 (fucosyltransferase 1 (H blood group))
- FUT2 (fucosyltransferase 2 (H blood group))
- FUT3 (fucosyltransferase 3 (Lewis blood group))
- FUT4 (fucosyltransferase 4)
- FUT5 (fucosyltransferase 5)
- FUT6 (fucosyltransferase 6)
- FUT7 (fucosyltransferase 7)
- FUT8 (fucosyltransferase 8)
- FUT9 (fucosyltransferase 9)
- GAL3ST2 (galactose-3-O-sulfotransferase 2)
- GAL3ST3 (galactose-3-O-sulfotransferase 3)
- GAL3ST4 (galactose-3-O-sulfotransferase 4)
- GALNT1 (polypeptide N-acetylgalactosaminyltransferase 1)
- GALNT2 (polypeptide N-acetylgalactosaminyltransferase 2)
- GALNT3 (polypeptide N-acetylgalactosaminyltransferase 3)
- GBF1 (golgi brefeldin A resistant guanine nucleotide exchange factor 1)
- GCNT1 (glucosaminyl (N-acetyl) transferase 1)
- GOLGA1 (golgin A1)
- GOLGA2 (golgin A2)
- GOLGA3 (golgin A3)
- GOLGA5 (golgin A5)
- GOLGA7 (golgin A7)
- GOLGA8A (golgin A8 family member A)
- GOLGA8B (golgin A8 family member B)
- GOLGA8IP (golgin A8 family member I, pseudogene)
- GOLGB1 (golgin B1)
- GOLIM4 (golgi integral membrane protein 4)
- GOLPH3 (golgi phosphoprotein 3)
- GOLPH3L (golgi phosphoprotein 3 like)
- GOSR1 (golgi SNAP receptor complex member 1)
- GPHRB (golgi pH regulator B)
- HACE1 (HECT domain and ankyrin repeat containing E3 ubiquitin protein ligase 1)
- HID1 (HID1 domain containing)
- INPP5E (inositol polyphosphate-5-phosphatase E)
- LLGL1 (LLGL scribble cell polarity complex component 1)
- LPCAT2 (lysophosphatidylcholine acyltransferase 2)
- MARCHF4 (membrane associated ring-CH-type finger 4)
- MARCHF9 (membrane associated ring-CH-type finger 9)
- MBTPS1 (membrane bound transcription factor peptidase, site 1)
- MGAT2 (alpha-1,6-mannosyl-glycoprotein 2-beta-N-acetylglucosaminyltransferase)
- MOB4 (MOB family member 4, phocein)
- NAGPA (N-acetylglucosamine-1-phosphodiester alpha-N-acetylglucosaminidase)
- NECAB3 (N-terminal EF-hand calcium binding protein 3)
- NSF (N-ethylmaleimide sensitive factor, vesicle fusing ATPase)
- NSG2 (neuronal vesicle trafficking associated 2)
- NUCB1 (nucleobindin 1)
- OCRL (OCRL inositol polyphosphate-5-phosphatase)
- PITPNM1 (phosphatidylinositol transfer protein membrane associated 1)
- PLK3 (polo like kinase 3)
- POFUT3 (protein O-fucosyltransferase 3)
- POFUT4 (protein O-fucosyltransferase 4)
- PSENEN (presenilin enhancer, gamma-secretase subunit)
- RAB14 (RAB14, member RAS oncogene family)
- RAB21 (RAB21, member RAS oncogene family)
- RAB27B (RAB27B, member RAS oncogene family)
- RAB30 (RAB30, member RAS oncogene family)
- RAB34 (RAB34, member RAS oncogene family)
- RASIP1 (Ras interacting protein 1)
- SAR1B (secretion associated Ras related GTPase 1B)
- SCFD1 (sec1 family domain containing 1)
- SGMS1 (sphingomyelin synthase 1)
- SMPD3 (sphingomyelin phosphodiesterase 3)
- SORL1 (sortilin related receptor 1)
- SORT1 (sortilin 1)
- ST3GAL1 (ST3 beta-galactoside alpha-2,3-sialyltransferase 1)
- ST3GAL2 (ST3 beta-galactoside alpha-2,3-sialyltransferase 2)
- ST3GAL3 (ST3 beta-galactoside alpha-2,3-sialyltransferase 3)
- ST3GAL4 (ST3 beta-galactoside alpha-2,3-sialyltransferase 4)
- ST6GAL1 (ST6 beta-galactoside alpha-2,6-sialyltransferase 1)
- ST6GAL2 (ST6 beta-galactoside alpha-2,6-sialyltransferase 2)
- STX16 (syntaxin 16)
- SULF1 (sulfatase 1)
- SULF2 (sulfatase 2)
- TMBIM4 (transmembrane BAX inhibitor motif containing 4)
- TMED2 (transmembrane p24 trafficking protein 2)
- TMED3 (transmembrane p24 trafficking protein 3)
- TMEM115 (transmembrane protein 115)
- TMEM59 (transmembrane protein 59)
- TOM1L1 (target of myb1 like 1 membrane trafficking protein)
- TRAPPC4 (trafficking protein particle complex subunit 4)
- USO1 (USO1 vesicle transport factor)
- UXS1 (UDP-glucuronate decarboxylase 1)
- VCPIP1 (valosin containing protein interacting protein 1)
- VRK1 (VRK serine/threonine kinase 1)
- YIPF5 (Yip1 domain family member 5)
- ZFYVE1 (zinc finger FYVE-type containing 1)
